Organism: Mus musculus
Source: miEAA, miRPathDB GO Molecular function mature

microRNAs (5):
mmu-miR-323-3p, mmu-miR-669g, mmu-miR-488-3p, mmu-miR-33-5p, mmu-miR-1954

microRNA set: potassium channel activity
